microRNA set: response to metal ion (GO:0010038)
Species: Homo sapiens
Database: miEAA, GO Annotations indirect mature

microRNAs (163):
hsa-miR-4715-5p hsa-miR-766-5p hsa-miR-6788-5p hsa-miR-518e-5p hsa-miR-1228-3p hsa-miR-4533 hsa-miR-4267 hsa-miR-3150b-3p hsa-miR-375-3p hsa-miR-19a-3p hsa-miR-505-3p hsa-miR-520c-5p hsa-miR-548e-3p hsa-let-7b-5p hsa-miR-3689c hsa-miR-149-3p hsa-miR-3122 hsa-miR-520g-5p hsa-miR-4705 hsa-miR-4692 hsa-miR-4259 hsa-miR-548x-5p hsa-miR-190a-3p hsa-miR-6799-5p hsa-miR-148a-3p
hsa-miR-548f-3p hsa-miR-548az-5p hsa-miR-3135b hsa-miR-24-3p hsa-miR-6785-5p hsa-miR-6808-5p hsa-miR-4728-5p hsa-miR-4784 hsa-miR-522-5p hsa-miR-4697-5p hsa-miR-4271 hsa-miR-4725-3p hsa-miR-4743-5p hsa-miR-512-3p hsa-miR-34a-5p hsa-miR-362-3p hsa-miR-518f-5p hsa-miR-6894-5p hsa-miR-523-5p hsa-miR-32-5p hsa-miR-629-3p hsa-miR-9-5p hsa-miR-202-5p hsa-miR-6722-3p hsa-miR-548g-5p
hsa-miR-4763-3p hsa-miR-6513-5p hsa-miR-1287-5p hsa-miR-93-5p hsa-miR-6511a-5p hsa-miR-876-5p hsa-miR-616-5p hsa-miR-519d-3p hsa-miR-4284 hsa-miR-6893-5p hsa-miR-6865-3p hsa-miR-450a-1-3p hsa-miR-590-3p hsa-miR-148b-3p hsa-miR-6780a-5p hsa-miR-30c-1-3p hsa-miR-128-2-5p hsa-miR-335-5p hsa-miR-765 hsa-miR-548aj-5p hsa-miR-1290 hsa-miR-3202 hsa-miR-7154-3p hsa-miR-125b-5p hsa-miR-30c-2-3p
hsa-miR-20a-5p hsa-miR-627-3p hsa-miR-526a-5p hsa-miR-548ar-3p hsa-miR-6781-5p hsa-miR-103a-3p hsa-miR-6798-5p hsa-miR-548a-3p hsa-miR-4503 hsa-miR-329-3p hsa-miR-1243 hsa-miR-19b-3p hsa-miR-564 hsa-miR-519a-5p hsa-miR-1909-3p hsa-miR-1237-5p hsa-miR-8485 hsa-miR-337-3p hsa-miR-6839-5p hsa-miR-519c-5p hsa-miR-1273h-5p hsa-miR-3167 hsa-miR-1265 hsa-miR-3941 hsa-miR-7847-3p
hsa-miR-5011-5p hsa-miR-4488 hsa-miR-643 hsa-miR-6780b-5p hsa-miR-622 hsa-miR-4514 hsa-miR-106b-5p hsa-miR-384 hsa-miR-940 hsa-miR-518d-5p hsa-miR-6805-5p hsa-miR-6883-5p hsa-miR-603 hsa-miR-7977 hsa-miR-548f-5p hsa-miR-3978 hsa-miR-548n hsa-miR-371b-5p hsa-miR-4764-5p hsa-miR-373-5p hsa-miR-3685 hsa-miR-17-5p hsa-miR-5007-5p hsa-miR-1225-3p hsa-miR-887-5p
hsa-miR-92b-3p hsa-miR-1910-3p hsa-miR-6779-5p hsa-miR-6879-3p hsa-miR-3689b-3p hsa-miR-2054 hsa-miR-3689a-3p hsa-miR-548l hsa-miR-378j hsa-miR-7160-5p hsa-miR-106a-5p hsa-miR-20b-5p hsa-miR-548aw hsa-miR-92a-3p hsa-miR-128-1-5p hsa-miR-152-3p hsa-miR-30b-3p hsa-miR-7114-5p hsa-miR-182-5p hsa-miR-548az-3p hsa-miR-3913-5p hsa-miR-192-5p hsa-miR-1207-5p hsa-miR-548t-5p hsa-miR-342-3p
hsa-miR-7106-5p hsa-miR-1468-3p hsa-miR-519b-5p hsa-miR-3620-3p hsa-miR-423-5p hsa-miR-134-3p hsa-miR-548an hsa-miR-1827 hsa-miR-378a-5p hsa-miR-548at-5p hsa-miR-570-3p hsa-miR-4789-5p hsa-miR-3924
